regulation of mitochondrial membrane potential
Xenopus laevis, Gene Ontology annotations

Any process that modulates the establishment or extent of the mitochondrial membrane potential, the electric potential existing across the mitochondrial membrane arising from charges in the membrane itself and from the charges present in the media on either side of the membrane.

Identifier: GO:0051881
Parent terms: is a regulation of membrane potential
Aspect: biological process
Evidence codes: IEA electronic annotation

Genes annotated directly (2):
- pid1.L (phosphotyrosine interaction domain containing 1 L homeolog): acts upstream of or within, IEA
- pid1.S (phosphotyrosine interaction domain containing 1 S homeolog): acts upstream of or within, IEA
